# locomotor rhythm

Organism: Mus musculus
Source: miEAA, miRPathDB GO Biological process mature

microRNAs (5):
mmu-miR-151-3p, mmu-miR-1a-3p, mmu-miR-206-3p, mmu-miR-378b, mmu-miR-463-3p
